Organism: Mus musculus
Source: miEAA, miRPathDB GO Biological process mature

microRNAs (1):
mmu-miR-33-5p

microRNA set: response to endoplasmic reticulum stress
